pyrimidine nucleotide metabolic process
Rattus norvegicus, Gene Ontology annotations

The chemical reactions and pathways involving a pyrimidine nucleotide, a compound consisting of nucleoside (a pyrimidine base linked to a deoxyribose or ribose sugar) esterified with a phosphate group at either the 3' or 5'-hydroxyl group of the sugar.

Identifier: GO:0006220
Synonyms: pyrimidine nucleotide metabolism
Parent terms: is a nucleotide metabolic process; is a pyrimidine-containing compound metabolic process
Child terms with annotated genes: pyrimidine nucleotide biosynthetic process (34); pyrimidine nucleotide catabolic process (16); pyrimidine ribonucleotide metabolic process (34); pyrimidine deoxyribonucleotide metabolic process (23)
Aspect: biological process
Evidence codes: IEA electronic annotation; ISO sequence orthology; ISS sequence or structural similarity

Genes annotated directly (4):
- Dck (deoxycytidine kinase): involved in, ISS; ISO
- Dctd (dCMP deaminase): involved in, IEA
- Enpp3 (ectonucleotide pyrophosphatase/phosphodiesterase 3): involved in, ISS; ISO
- Upp1 (uridine phosphorylase 1): acts upstream of or within, ISO

Further genes annotated to more specific terms (44):
- Ak3 (adenylate kinase 3)
- Ak9 (adenylate kinase 9)
- Cad (carbamoyl-phosphate synthetase 2, aspartate transcarbamylase, and dihydroorotase)
- Cda (cytidine deaminase)
- Cdadc1 (cytidine and dCMP deaminase domain containing 1)
- Cmpk1 (cytidine/uridine monophosphate kinase 1)
- Cmpk2 (cytidine/uridine monophosphate kinase 2)
- Ctps1 (CTP synthase 1)
- Ctps2 (CTP synthase 2)
- Dctpp1 (dCTP pyrophosphatase 1)
- Dhodh (dihydroorotate dehydrogenase)
- Dpyd (dihydropyrimidine dehydrogenase)
- Dpys (dihydropyrimidinase)
- Dtymk (deoxythymidylate kinase)
- Dut (deoxyuridine triphosphatase)
- ENSRNOG00000062879
- Entpd4 (ectonucleoside triphosphate diphosphohydrolase 4)
- Entpd5 (ectonucleoside triphosphate diphosphohydrolase 5)
- Entpd6 (ectonucleoside triphosphate diphosphohydrolase 6)
- Entpd7 (ectonucleoside triphosphate diphosphohydrolase 7)
- Nme1 (NME/NM23 nucleoside diphosphate kinase 1)
- Nme2 (NME/NM23 nucleoside diphosphate kinase 2)
- Nme3 (NME/NM23 nucleoside diphosphate kinase 3)
- Nme4 (NME/NM23 nucleoside diphosphate kinase 4)
- Nme5 (NME/NM23 family member 5)
- Nme6 (NME/NM23 nucleoside diphosphate kinase 6)
- Nme7 (NME/NM23 family member 7)
- Nt5c (5', 3'-nucleotidase, cytosolic)
- Nt5c3a (5'-nucleotidase, cytosolic IIIA)
- Nt5m (5',3'-nucleotidase, mitochondrial)
- Rrm1 (ribonucleotide reductase catalytic subunit M1)
- Rrm2 (ribonucleotide reductase regulatory subunit M2)
- Shmt1 (serine hydroxymethyltransferase 1)
- Slc4a7 (solute carrier family 4 member 7)
- Tbpl1 (TATA-box binding protein like 1)
- Tymp (thymidine phosphorylase)
- Tyms (thymidylate synthetase)
- Uck1 (uridine-cytidine kinase 1)
- Uck2 (uridine-cytidine kinase 2)
- Uckl1 (uridine-cytidine kinase 1-like 1)
- Umps (uridine monophosphate synthetase)
- Upb1 (beta-ureidopropionase 1)
- Upp2 (uridine phosphorylase 2)
- Uprt (uracil phosphoribosyltransferase homolog)
